# V-type ATPase subunits (ATP6V)

Organism: Homo sapiens
Source: HGNC gene groups

Vacuolar-type H +-ATPase ( V-ATPase ) is a highly conserved evolutionarily ancient enzyme with remarkably diverse functions in eukaryotic organisms. V-ATPases acidify a wide array of intracellular organelles and pump protons across the plasma membranes of numerous cell types. V-ATPases couple the energy of ATP hydrolysis to proton transport across intracellular and plasma membranes of eukaryotic cells. References: PMID:14580332, PMID:32165585.

Members (23):
ATP6V1D, TCIRG1, ATP6V0A4, ATP6V0A2, ATP6V0B, ATP6V0D1, ATP6V0E2, ATP6V1C2, ATP6V1H, ATP6V1E1, ATP6V0A1, ATP6V1G2, ATP6V1E2, ATP6V1G3, ATP6V1G1, ATP6V1B1, ATP6V1A, ATP6V1F, ATP6V1B2, ATP6V0C, ATP6V0D2, ATP6V0E1, ATP6V1C1

Identifier: HGNC group 415
Parent terms: subgroup of ATPases
